# HP_SELECTIVE_TOOTH_AGENESIS

Organism: Homo sapiens
Source: MSigDB 2026.2.Hs, Human Phenotype Ontology

Selective tooth agenesis. Agenesis of some but not all teeth. [https://orcid.org/0000-0002-9338-3017, PMID:40428404]

Members (310):
AARS1, ACD, ACOX1, ACTL6B, ADAMTS15, ADAMTS2, ADAMTSL2, ADNP, AMOTL1, ANKRD11, AP3B2, APC, APC2, ARHGAP29, ARHGEF38, ARL6, ATP1A2, ATP1A3, ATP6V1A, ATP6V1B2, ATR, AXIN2, B3GLCT, BAZ1B, BBIP1,
BBS1, BBS10, BBS12, BBS2, BBS4, BBS5, BBS7, BBS9, BCL11B, BCOR, BLM, BMP4, BUD23, CACNA1A, CACNA1B, CACNA2D1, CCBE1, CCDC28B, CDC42BPB, CDH1, CDH11, CDH3, CDK19, CELF2, CEP152,
CEP19, CEP290, CEP85L, CFAP418, CHSY1, CKAP2L, CLDN1, CLIP2, CLTC, CNKSR2, COBLL1, COL17A1, CPLX1, CREBBP, CTBP1, CTC1, CTNNB1, CTSK, CUX1, CYFIP2, DALRD3, DDX59, DEPDC5, DHDDS, DKC1,
DLG1, DLX3, DLX4, DNAJC21, DNAJC30, DNM1, DVL1, DVL3, DYNC2LI1, EDA, EDAR, EDARADD, EEF1A2, EIF4A3, EIF4H, ELN, EP300, ERCC3, EVC, EVC2, FBXO28, FGD1, FGF10, FGF12, FGF3,
FGFR1, FGFR2, FGFR3, FGFRL1, FKBP6, FLNA, FLNB, FOSL2, FOXC1, FOXG1, FZD2, FZR1, GABBR2, GABRA2, GABRA5, GABRB2, GABRG2, GDF5, GJA1, GLI1, GLI2, GREM2, GRHL2, GRHL3, GRIN2D,
GTF2I, GTF2IRD1, GTF2IRD2, HCN1, HECTD4, HMGA2, HNRNPK, HSPA9, HUWE1, IFT122, IFT140, IFT172, IFT27, IFT43, IFT52, IFT74, IKBKG, IRF6, IRX5, ITPR3, KCNA2, KCNB1, KCNC2, KCNH1, KCNH5,
KCNJ2, KCNJ5, KCNN3, KCTD1, KDF1, KDM6A, KDM6B, KIF1C, KIFBP, KMT2A, KMT2D, KREMEN1, LAMB3, LEF1, LEMD2, LEMD3, LETM1, LIMK1, LMNA, LRP4, LRP6, LTBP3, LZTFL1, MAF, MAP3K7,
MBTPS2, MDGA2, METTL27, MID1, MKKS, MKS1, MLXIPL, MSX1, MTX2, NAA10, NCF1, NECAP1, NECTIN1, NEK1, NELFA, NFKBIA, NHP2, NKX2-1, NKX6-2, NOP10, NPHP1, NPM1, NSD1, NSD2, NTRK2,
NUS1, NXN, OFD1, OTUD5, PACS2, PARN, PARS2, PAX9, PDGFRA, PERP, PIGB, PIGG, PIGL, PIK3C2A, PIK3R1, PITX2, POLR1A, POLR1C, POLR3A, POLR3B, POLR3GL, POLR3K, POP1, PORCN, PPP1R15B,
PPP2R3C, PPP3CA, PRKACA, PRKACB, PRKAR1A, PSMD12, PTBP1, PTH1R, PTHLH, PUM1, PUS7, RBM28, RFC2, RHOA, RIC1, RIPK4, RMP64, RMRP, RNF13, ROR2, RPS6KA3, RTEL1, SATB2, SCAPER, SCLT1,
SCN1A, SCN3A, SCN8A, SCNM1, SCUBE3, SDCCAG8, SH3BP2, SLC13A5, SLC1A2, SLC25A24, SLC38A3, SLC39A13, SMARCAL1, SMG8, SMOC2, SRCAP, SRD5A3, STX1A, SUMO1, SYNGAP1, SYNJ1, SZT2, TAF11, TBL2, TBX3,
TCF12, TERC, TERT, TGFA, TINF2, TMEM270, TP63, TRAF6, TRAK1, TRIM32, TRIM37, TRIO, TRMT10A, TRPV3, TSPEAR, TTC8, TWIST2, TYMS, UBA5, UBE3C, UBR1, UFSP2, USB1, VPS37D, WDPCP,
WDR19, WDR35, WNT10A, WNT10B, WNT5A, WRAP53, XYLT1, YWHAG, ZMPSTE24, ZRSR2

Exact source: HP:0001592
